GO Molecular Function Annotations 2015
Organism: Homo sapiens
Source: Harmonizome

acyl-coa oxidase activity: ACAA1, ACADL, ACOX1, ACOX2, ACOX3, ACOXL
  Catalysis of the reaction: acyl-CoA + O2 = trans-2,3-dehydroacyl-CoA + hydrogen peroxide. (Gene Ontology, GO_0003997)
nucleoside:sodium symporter activity: SLC28A1, SLC28A2, SLC28A3
  Catalysis of the transfer of a solute or solutes from one side of a membrane to the other according to the reaction: nucleoside(out) + Na+(out) = nucleoside(in) + Na+(in). (Gene Ontology, GO_0005415)
very-low-density lipoprotein particle receptor activity: APOBR, LDLR, LRP8, VLDLR
  Combining with a very-low-density lipoprotein particle and delivering the very-low-density lipoprotein into the cell via endocytosis. (Gene Ontology, GO_0030229)
queuine trna-ribosyltransferase activity: QTRT1, QTRT2
  Catalysis of the reaction: tRNA guanine + queuine = tRNA queuine + guanine. (Gene Ontology, GO_0008479)
transmitter-gated channel activity: CHRNA9, GABRB3, GLRA1, GLRA2, GLRA3, GLRA4
  Catalysis of the transmembrane transfer of a solute by a channel that opens when a specific neurotransmitter has been bound by the channel complex or one of its constituent parts. (Gene Ontology, GO_0022835)
cerebroside-sulfatase activity: ARSA
  Catalysis of the reaction: a cerebroside 3-sulfate + H2O = a cerebroside + sulfate. (Gene Ontology, GO_0004098)
low-affinity sodium:dicarboxylate symporter activity: SLC13A2
  Catalysis of the transfer of a solute or solutes from one side of a membrane to the other according to the reaction: dicarboxylate(out) + Na+(out) = dicarboxylate(in) + Na+(in). In low-affinity transport the transporter is able to bind the solute only if it is present at very high concentrations. (Gene Ontology, GO_0015361)
estrogen response element binding: ESR1, ESR2, TOX3, TRIM24
  Interacting selectively and non-covalently with the estrogen response element (ERE), a conserved sequence found in the promoters of genes whose expression is regulated in response to estrogen. (Gene Ontology, GO_0034056)
cgmp-inhibited cyclic-nucleotide phosphodiesterase activity: PDE3A, PDE3B
  Catalysis of the reaction: nucleoside 3',5'-cyclic phosphate + H2O = nucleoside 5'-phosphate; catalytic activity is decreased in the presence of cGMP. (Gene Ontology, GO_0004119)
galactosylceramide sulfotransferase activity: GAL3ST1, GAL3ST2, GAL3ST3, GAL3ST4
  Catalysis of the reaction: 3'-phosphoadenosine 5'-phosphosulfate + a galactosylceramide = adenosine 3',5'-bisphosphate + a galactosylceramidesulfate. (Gene Ontology, GO_0001733)
peptidyl-proline 3-dioxygenase activity: OGFOD1, P3H1, P3H2, P3H3
  Catalysis of the reaction: peptidyl L-proline + 2-oxoglutarate + O2 = peptidyl trans-3-hydroxy-L-proline + succinate + CO2. (Gene Ontology, GO_0031544)
trna 2'-phosphotransferase activity: TRPT1
  Catalysis of the reaction: 2'-phospho-[ligated tRNA] + NAD+ = mature tRNA + ADP ribose 1'',2''-phosphate + nicotinamide + H2O. This reaction is the transfer of the splice junction 2-phosphate from ligated tRNA to NAD+ to produce ADP-ribose 1'-2' cyclic phosphate. (Gene Ontology, GO_0000215)
ditp diphosphatase activity: ITPA, NUDT16
  Catalysis of the reaction: dITP + H2O = dIMP + diphosphate. (Gene Ontology, GO_0035870)
[myelin basic protein]-arginine n-methyltransferase activity: PRMT7
  Catalysis of the reaction: S-adenosyl-L-methionine + (myelin basic protein)-arginine = S-adenosyl-L-homocysteine + (myelin basic protein)-N(omega)-methyl-arginine. (Gene Ontology, GO_0016277)
glutamate formimidoyltransferase activity: FTCD
  Catalysis of the reaction: 5-formimidoyltetrahydrofolate + L-glutamate = tetrahydrofolate + N-formimidoyl-L-glutamate. (Gene Ontology, GO_0030409)
cob(i)yrinic acid a,c-diamide adenosyltransferase activity: MMAB
  Catalysis of the reaction: ATP + cob(I)alamin + H2O = phosphate + diphosphate + adenosylcobalamin. (Gene Ontology, GO_0008817)
dopamine neurotransmitter receptor activity: DRD1, DRD2, DRD3, DRD4, DRD5, HRH2
  Combining with the neurotransmitter dopamine to initiate a change in cell activity. (Gene Ontology, GO_0004952)
interleukin-27 receptor activity: IL27RA, IL6ST
  Combining with interleukin-27 and transmitting the signal from one side of the membrane to the other to initiate a change in cell activity. (Gene Ontology, GO_0045509)
argininosuccinate synthase activity: ASS1
  Catalysis of the reaction: ATP + L-citrulline + L-aspartate = AMP + diphosphate + (N(omega)-L-arginino)succinate. (Gene Ontology, GO_0004055)
methylcytosine dioxygenase activity: ALKBH1, TET1, TET2, TET3
  Catalysis of the reaction: methylcytosine + 2-oxoglutarate + O2 = 5-hydroxymethylcytosine + succinate + CO2. (Gene Ontology, GO_0070579)
trna (adenine) methyltransferase activity: TRMT61A, TRMT61B
  Catalysis of the reaction: S-adenosyl-L-methionine + tRNA = S-adenosyl-L-homocysteine + tRNA containing methyladenine. (Gene Ontology, GO_0016426)
c-5 sterol desaturase activity: FADS1, SC5D
  Catalysis of the reaction: 5,7,24(28)-ergostatrienol + O2 + NADPH = 5,7,22,24(28)-ergostatetraenol + 2 H2O + NADP+. (Gene Ontology, GO_0000248)
hydroxymethylglutaryl-coa reductase (nadph) activity: HMGCR
  Catalysis of the reaction: (R)-mevalonate + CoA + 2 NADP(+) = (S)-3-hydroxy-3-methylglutaryl-CoA + 2 H(+) + 2 NADPH. (Gene Ontology, GO_0004420)
complement component c3b receptor activity: CR1
  Combining with the C3b product of the complement cascade and transmitting the signal from one side of the membrane to the other to initiate a change in cell activity. (Gene Ontology, GO_0004877)
lactosylceramide 4-alpha-galactosyltransferase activity: A4GALT
  Catalysis of the reaction: beta-D-galactosyl-(1,4)-D-glucosylceramide + UDP-galactose = alpha-D-galactosyl-(1,4)-beta-D-galactosyl-(1,4)-D-glucosylceramide + UDP. (Gene Ontology, GO_0050512)
telomerase inhibitor activity: PIF1, PINX1, POT1
  Stops, prevents or reduces the activity of a telomerase. Telomerase catalyzes the reaction: deoxynucleoside triphosphate + DNA(n) = diphosphate + DNA(n+1). Catalyzes extension of the 3'- end of a DNA strand by one deoxynucleotide at a time using an internal RNA template that encodes the telomeric repeat sequence. (Gene Ontology, GO_0010521)
c-palmitoyltransferase activity: SPTLC1, SPTLC2, SPTLC3, SPTSSA, SPTSSB
  Catalysis of the transfer of a palmitoyl group to a carbon atom on the acceptor molecule. (Gene Ontology, GO_0016454)
4-alpha-hydroxytetrahydrobiopterin dehydratase activity: PCBD1, PCBD2
  Catalysis of the reaction: (6R)-6-(L-erythro-1,2-dihydroxypropyl)-5,6,7,8-tetrahydro-4a-hydroxypterin = (6R)-6-(L-erythro-1,2-dihydroxypropyl)-7,8-dihydro-6H-pterin + H(2)O. (Gene Ontology, GO_0008124)
ferredoxin-nadp+ reductase activity: FDXR
3-demethylubiquinone-9 3-o-methyltransferase activity: COQ3
  Catalysis of the reaction: S-adenosyl-L-methionine + 3-demethylubiquinone-9 = S-adenosyl-L-homocysteine + ubiquinone-9. (Gene Ontology, GO_0008689)
